Organism: Saccharomyces cerevisiae S288C
Source: Gene Ontology annotations
Aspect: biological process
Evidence codes: IGI genetic interaction

Genes annotated directly (7):
- SPT5 (transcription elongation factor SPT5): involved in, IGI with RAD26 PMID:20042611
- CDC73 (Cdc73p): involved in, IGI with RAD16 PMID:21737840; IGI with RAD26 PMID:21737840
- RTF1 (RNA polymerase-associated protein): involved in, IGI with RAD16 PMID:21737840; IGI with RPB9 PMID:21737840; IGI with RAD26 PMID:21737840
- SPT4 (transcription elongation factor SPT4): involved in, IGI with RAD26 PMID:20042611
- PAF1 (Paf1p): involved in, IGI with RAD16 PMID:21737840
- CTR9 (Ctr9p): involved in, IGI with RAD16 PMID:21737840; IGI with RAD26 PMID:21737840
- LEO1 (Paf1-complex subunit LEO1): involved in, IGI with RAD16 PMID:21737840; IGI with RAD26 PMID:21737840

GO term: regulation of transcription-coupled nucleotide-excision repair
Any process that modulates the frequency, rate, or extent of the nucleotide-excision repair process that carries out preferential repair of DNA lesions on the actively transcribed strand of the DNA duplex. In addition, the transcription-coupled nucleotide-excision repair pathway is required for the recognition and repair of a small subset of lesions that are not recognized by the global genome nucleotide excision repair pathway.
Identifier: GO:0090262
Parent terms: is a regulation of nucleotide-excision repair
Regulates: regulates transcription-coupled nucleotide-excision repair
